# clear cell renal cell carcinoma

Organism: Rattus norvegicus
Source: Alliance of Genome Resources disease annotations
Evidence codes: IEA electronic annotation

A renal cell carcinoma that has material basis in cells that appear very pale or clear when examined under microscope.

Associated genes (44):
- Bax (BCL2 associated X, apoptosis regulator): marker via orthology, IEA based on BAX (Hsa)
- Gata2 (GATA binding protein 2): marker via orthology, IEA based on GATA2 (Hsa)
- Smarcb1 (SWI/SNF related BAF chromatin remodeling complex subunit B1): marker via orthology, IEA based on SMARCB1 (Hsa)
- Srsf7 (serine and arginine rich splicing factor 7): marker via orthology, IEA based on SRSF7 (Hsa)
- F2 (coagulation factor II, thrombin): marker via orthology, IEA based on F2 (Hsa)
- Egln3 (egl-9 family hypoxia-inducible factor 3): marker via orthology, IEA based on EGLN3 (Hsa)
- Kat8 (lysine acetyltransferase 8): marker via orthology, IEA based on KAT8 (Hsa)
- Mthfr (methylenetetrahydrofolate reductase): implicated via orthology, IEA based on MTHFR (Hsa)
- Srsf5 (serine and arginine rich splicing factor 5): marker via orthology, IEA based on SRSF5 (Hsa)
- Pak6 (p21 (RAC1) activated kinase 6): implicated via orthology, IEA based on PAK6 (Hsa)
- Mir210 (microRNA 210): marker via orthology, IEA based on MIR210 (Hsa)
- Atp5mc2l1 (ATP synthase membrane subunit c locus 2 like 1): marker via orthology, IEA based on ATP5MC2 (Hsa)
- Srsf2 (serine and arginine rich splicing factor 2): marker via orthology, IEA based on SRSF2 (Hsa)
- Atp5pb (ATP synthase peripheral stalk-membrane subunit b): marker via orthology, IEA based on ATP5PB (Hsa)
- Srsf4 (serine and arginine rich splicing factor 4): marker via orthology, IEA based on SRSF4 (Hsa)
- Cxcl12 (C-X-C motif chemokine ligand 12): marker via orthology, IEA based on CXCL12 (Hsa)
- Eng (endoglin): marker via orthology, IEA based on ENG (Hsa)
- Ppbp (pro-platelet basic protein): marker via orthology, IEA based on PPBP (Hsa) | implicated via orthology, IEA based on PPBP (Hsa)
- Tp53 (tumor protein p53): marker via orthology, IEA based on TP53 (Hsa)
- Map3k8 (mitogen-activated protein kinase kinase kinase 8): marker via orthology, IEA based on MAP3K8 (Hsa) | implicated via orthology, IEA based on MAP3K8 (Hsa)
- Pak4 (p21 (RAC1) activated kinase 4): marker via orthology, IEA based on PAK4 (Hsa)
- Setd2 (SET domain containing 2, histone lysine methyltransferase): implicated via orthology, IEA based on SETD2 (Hsa)
- Atp5mc2 (ATP synthase membrane subunit c locus 2): marker via orthology, IEA based on ATP5MC2 (Hsa)
- Fto (FTO, alpha-ketoglutarate dependent dioxygenase): implicated via orthology, IEA based on FTO (Hsa) | marker via orthology, IEA based on FTO (Hsa)
- Bax-ps2 (BCL2-associated X protein, pseudogene 2): marker via orthology, IEA based on BAX (Hsa)
- Myc (MYC proto-oncogene, bHLH transcription factor): marker via orthology, IEA based on MYC (Hsa)
- Gstp1 (glutathione S-transferase pi 1): implicated via orthology, IEA based on GSTP1 (Hsa)
- Ep300 (EP300 lysine acetyltransferase): marker via orthology, IEA based on EP300 (Hsa)
- Mmp12 (matrix metallopeptidase 12): marker via orthology, IEA based on MMP12 (Hsa)
- Vhl (von Hippel-Lindau tumor suppressor): implicated via orthology, IEA based on vhl (Dre), vhl-1 (Cel)
- Srsf6 (serine and arginine rich splicing factor 6): marker via orthology, IEA based on SRSF6 (Hsa)
- Cxcr1 (C-X-C motif chemokine receptor 1): marker via orthology, IEA based on CXCR1 (Hsa)
- Pdgfb (platelet derived growth factor subunit B): marker via orthology, IEA based on PDGFB (Hsa)
- Ager (advanced glycosylation end product-specific receptor): marker via orthology, IEA based on AGER (Hsa)
- Ddr1 (discoidin domain receptor tyrosine kinase 1): marker via orthology, IEA based on DDR1 (Hsa)
- Srsf1 (serine and arginine rich splicing factor 1): marker via orthology, IEA based on SRSF1 (Hsa)
- Iscu (iron-sulfur cluster assembly enzyme): marker via orthology, IEA based on ISCU (Hsa)
- Igf1r (insulin-like growth factor 1 receptor): implicated via orthology, IEA based on IGF1R (Hsa)
- Pml (PML nuclear body scaffold): marker via orthology, IEA based on PML (Hsa)
- Gata1 (GATA binding protein 1): marker via orthology, IEA based on GATA1 (Hsa)
- Atp5po (ATP synthase peripheral stalk subunit OSCP): marker via orthology, IEA based on ATP5PO (Hsa)
- Cxcr4 (C-X-C motif chemokine receptor 4): marker via orthology, IEA based on CXCR4 (Hsa)
- Atp5mc2l2 (ATP synthase membrane subunit c locus 2 like 2): marker via orthology, IEA based on ATP5MC2 (Hsa)
- Ackr3 (atypical chemokine receptor 3): marker via orthology, IEA based on ACKR3 (Hsa)

Identifier: DOID:4467
Synonyms: ccRCC; clear cell carcinoma of kidney; clear cell kidney carcinoma; clear cell RCC; conventional (Clear cell) renal cell carcinoma; conventional renal cell carcinoma
Parent terms: is a renal cell carcinoma
